Organism: Drosophila melanogaster
Source: Alliance of Genome Resources curated wild-type expression

Genes expressed here (4):
- Ten-a (Tenascin accessory): (pharate adult stage P8, immunohistochemistry) PMID:22425994
- Or83c (Odorant receptor 83c): (adult stage, in situ reporter) PMID:15247920
- Or23a (Odorant receptor 23a): (adult stage, in situ reporter) PMID:16139208; (adult stage, in situ reporter) PMID:16139209; 2 more
- Ten-m (Tenascin major): (pharate adult stage P8, immunohistochemistry) PMID:22425994; (adult stage, in situ reporter) PMID:22425994

Structure: antennal lobe glomerulus DA3
Dorso-anterior glomerulus of the adult antennal lobe. It lies dorsal to glomerulus D and ventrolateral to glomerulus DL3.
Identifier: FBbt:00003934
Synonyms: antennal glomerulus DA3
Parent terms: is a adult olfactory antennal lobe glomerulus
